Organism: Bos taurus
Source: Gene Ontology annotations
Aspect: molecular function
Evidence codes: IEA electronic annotation

Genes annotated directly: enables, IEA (7):
- A0AAA9SSU7
- ASH1L (ASH1 like histone lysine methyltransferase)
- G3X834
- NSD2 (nuclear receptor binding SET domain protein 2)
- PRDM9 (PR domain containing 9)
- SETD2 (SET domain containing 2, histone lysine methyltransferase)
- SMYD5 (SMYD family member 5)

GO term: histone H3K36 trimethyltransferase activity
Catalysis of the reaction: L-lysyl36-[histone H3] + 3 S-adenosyl-L-methionine = 3 H+ + N6,N6,N6-trimethyl-L-lysyl36-[histone H3] + 3 S-adenosyl-L-homocysteine. This reaction is the successive addition of three methyl groups to the lysine residue at position 36 of histone H3, producing histone H3K36me3.
Identifier: GO:0140955
Synonyms: histone H3K36 mono/di/trimethylase activity; histone H3K36 trimethylase activity; histone lysine N-trimethyltransferase activity (H3-K36 specific)
Parent terms: is a histone H3K36 methyltransferase activity
